Organism: Mus musculus
Source: miEAA, GO Annotations indirect mature

microRNAs (2):
- mmu-miR-186-5p
- mmu-miR-122-5p

microRNA set: B cell chemotaxis (GO:0035754)
